Organism: Mus musculus (genes given as human orthologs)
Source: Harmonizome dataset Allen Brain Atlas Adult Mouse Brain Tissue Gene Expression Profiles
Set type: tissue
Association: gene-tissue associations by differential expression of gene across tissues
Measurement: gene expression by in situ hybridization

High expression (228):
TUFM, OGDH, MS4A5, MRPL34, GGA3, KCNJ13, GLS2, APOL2, NDUFAF7, PPA1, OGDHL, FUT9, LRPPRC, MARK1, NICN1, LRRC3C, INSR, MRPL52, AQP1, WARS1, PCOLCE2, ESRRG, SIGLEC8, SSBP1, ZNF367,
PRR32, FNDC5, WTAP, IDH3B, RASSF4, GMPPB, CST3, RNF34, HADHB, SALL4, NT5C3B, DDX52, TRIM72, CRYGN, PHKG2, VAMP8, POM121L2, RP1, CIAPIN1, SMCO2, BABAM1, UQCR10, TRAPPC8, PLEKHM2, EIF3J,
PTRHD1, USP20, DDX49, ADPRH, NFE2L1, PRMT9, ZCCHC2, MRS2, TRPM7, SLC25A39, KIFC3, STARD9, MGMT, APOO, NSRP1, ANKRD34B, CDX4, FITM2, ATP5PO, ADH1C, OSM, NDUFA10, BLOC1S5, SLC16A1, MON1A,
OSBPL7, HPD, SENP5, SPATA21, AZGP1, MOB2, DDX1, MAP3K4, LRRC47, SCGB3A1, TMEM102, DYNLT3, UBE2R2, SMAD6, CDV3, MVB12A, ACAD9, NEK9, KLK14, MVB12B, SLC37A4, SFTPC, GPATCH11, TSPAN12, CCDC42,
TTR, MPC2, RABEP1, ATG3, GADD45GIP1, PARG, DEXI, CHCHD7, EMB, NDUFA3, ATXN10, PRKDC, C1R, ZNF398, ENO3, LRRC52, EXOC3L1, C1QBP, SLC24A5, RADX, FKBP2, MAP1LC3A, NUCB1, NDUFAF5, LGALS2,
CCDC174, ATP5F1C, SOSTDC1, S100A13, FGF16, LAMTOR2, MRPS10, DMGDH, UBR1, ZDHHC3, REL, LDAH, LIMD1, SRP68, ELOVL5, DENR, SUDS3, GAS6, KIF2B, KATNIP, BICD2, MRPL54, GPX2, KBTBD3, ODR4,
CHCHD10, ITGAX, NDUFB2, SLC4A5, MFN2, HECTD1, FOXR1, TCAIM, COG7, AHCYL2, STEAP1, NDUFA5, ITPKB, NDUFAB1, NDUFB10, GRSF1, ARHGAP15, KCNJ11, COPRS, KL, ZNF704, TTC39B, RRAGB, MKKS, RRN3,
TRMT2B, MRPL10, C5orf15, GANC, USP8, DDX21, AK8, ACYP2, WWOX, RLIM, SIAE, FBXO7, TXNDC16, PCDH9, OSGIN2, FANCM, CLPTM1, IGSF23, SS18L2, ATP6V1G3, NUAK2, MISO1, SLC25A33, SLC36A1, TBC1D9,
PRDX5, PLPP5, CPEB3, SRP19, IGFBP2, ZIK1, RECQL4, MAP2K7, TC2N, HAGHL, TIMM8A, LYPLA1, MECR, DIO1, TTK, RPGRIP1L, HIBCH, PGP, NECAP1, ENPP4, TIMM10, SLC35H1, DDX59, ST6GALNAC2, SMIM19,
WDR35, ADPRM, HDHD3

Low expression (231):
OR2T8, RNF2, KLK12, BSPRY, RAMP1, NEMP1, SMC4, LHX2, LRRC40, C3AR1, MIMS2, FCER2, SERPINB13, VSIR, TMEM144, MGAT1, DHFR, THAP1, SPINDOC, LIPG, SLC14A2, TOP2A, DAB1, CALHM5, TGFB1I1,
CLDN18, C1D, RASSF1, FREY1, IL17B, MANSC4, ZSCAN20, FIGLA, CRLS1, PRKCA, RORB, RAD51AP1, CAV3, CRY2, CRABP2, TENM4, SLTM, ARPP21, FGG, RAD54B, LCN2, SH3BP2, MBL2, CD3D, TRPM1,
SRPX, OR8H1, TBC1D16, SEMA4D, GNAT2, LIF, PELI1, PLAC1, RPAP2, UCMA, BNC1, SERPINI2, UNG, PCDHGA12, NUPR1, VAX1, CCSAP, CXCL13, CST11, ACTL9, LSM6, CLDN8, PRRT4, RNPC3, FBXL6,
CYRIA, NR4A1, PDE4B, SEBOX, SUSD5, TMEM95, BTBD3, ARF3, OR4K2, SSH2, RTN4RL1, ETS2, LIX1, CD300LB, GABRA4, CDK19, EVA1C, SLC66A1, ENOX1, XRCC2, CCIN, XPO1, MSR1, AIPL1, OIP5,
NR3C1, ARX, TSPAN10, ZNF488, CHST9, PRKAR2B, TGM4, SLC22A1, AP5M1, GRHL1, BPIFB4, ADAM29, COL22A1, ZSWIM3, ARG2, CDCA3, EFCAB6, MPZL1, TREM1, AMN, CD300C, GTF2E2, MCM3, HGD, ZC3H10,
BCL11B, NME3, SNRNP70, UQCRQ, PER1, DEPDC1B, POU2F1, SMPD4, TXNDC11, VSIG10L, EXTL3, MANSC1, AADAC, POGLUT2, RELL1, SLC38A11, MARCHF3, CYP21A2, ADAM12, GLOD5, MRNIP, PTH2R, RAG1, TOP2B, TAP2,
JPH4, ZFPM2, SLC6A6, PSMB8, CDC25C, LYZL1, ALG3, CCL24, CSF3R, CCN1, EIF3M, PLXNC1, DTD2, RASL11A, GALNT5, SETBP1, TM7SF3, FAT4, EPN2, OPLAH, FOS, POU4F3, CCDC125, SFRP4, P3H3,
SYTL4, GCH1, SNAI3, GABRP, DPF1, PRDM1, SLC33A2, POLR3H, P2RY12, MUC15, CINP, UHRF1, CD86, POLR2C, CRACDL, KLK5, CCL28, EPCAM, FERMT1, SPINK1, ADAM10, CDH16, RCAN1, ADA, CUTC,
CRTC2, NECAP2, SP3, FKBP10, MARVELD1, MPZL2, PLB1, KEL, FAM180A, ADAMTS8, NCOR1, EPHA7, BPIFB3, NXPH2, EFNA5, ARHGAP17, DGKG, CST6, KCNB1, FAM53A, OR52I2, KLHL5, PCDH18, PTPN6, PIERCE2,
LSM11, OR51D1, ARHGAP19, PEX12, CCN3, FGD6

Set: Vestibular nuclei
